Disease: Charcot-Marie-Tooth disease axonal type 2C
Species: Mus musculus
Database: Alliance of Genome Resources disease annotations
Description: A Charcot-Marie-Tooth disease type 2 that has material basis in heterozygous mutation in the TRPV4 gene on chromosome 12q24.
Identifier: DOID:0110182
Synonyms: autosomal cominant axonal Charcot-Marie-Tooth disease type 2C; autosomal dominant axonal Charcot-Marie-Tooth disease, type 2C; autosomal dominant Charcot-Marie-Tooth disease type 2C; Charcot-Marie-Tooth disease type 2C; Charcot-Marie-Tooth neuropathy, type 2C; CMT2C
Parent terms: is a Charcot-Marie-Tooth disease type 2; is a autosomal dominant disease
Evidence codes: IEA electronic annotation

Associated genes (2):
- Trpv4 (transient receptor potential cation channel, subfamily V, member 4): implicated via orthology, IEA based on TRPV4 (Hsa)
- Gdap1 (ganglioside-induced differentiation-associated-protein 1): implicated via orthology, IEA based on GDAP1 (Hsa)
